# endophenotype

Organism: Homo sapiens
Source: Harmonizome dataset GeneRIF Biological Term Annotations
Set type: biological term
Association: gene-biological term associations from literature-supported statements describing functions of genes
Measurement: association by literature curation

Genes (20):
MAOA APOE SLC6A3 LPL EHD3 GABRB2 S100B TBX1 SLIT2 CHRFAM7A ZNF804A ADCY8 RNF123 CLSTN1 COMT PENK AVPR1A NOD2 SLC6A4 NPSR1
